# mitochondrial pyruvate dehydrogenase complex (GO:0005967)

Organism: Rattus norvegicus
Source: miEAA, GO Annotations indirect mature

microRNAs (1):
- rno-miR-375-3p
